Gene list: PMC4792926-ncomms10810-s3.xlsx-list 2 PHF20-dependent E2 Genes-Gene PHF20
Species: Homo sapiens
Database: Enrichr library Rummagene transcription factors
Study: PMC4792926
Set type: gene sets mined from supplementary tables of open-access papers
Resource: https://rummagene.com/

Genes (201):
ADAM12, ADAMTS12, ADRA2A, AMER1, AMZ1, ANXA9, AOC3, ARF6, ARL14, ATP11A, B4GALT1, BAG1, BCL3, BHLHE40, BHLHE41, BIRC3, BSN, C5AR2, C8orf44-SGK3, CA12, CCDC88C, CCN5, CELSR1, CELSR2, CHDH,
CHRM4, CILP2, CISH, CLMP, CXCL12, CXXC5, CYP4F3, DAPK2, DEPTOR, DHRS3, DHX33, DLG5, DYNLT3, ECE1, EEIG1, EGR1, EGR3, ELF1, ELOVL2, ENDOD1, ENTPD3, EPOP, ERN1, FAM89A, FASN,
FCRLB, FHL2, FJX1, FMN1, FOXC1, FOXF1, FOXN1, FRK, GEMIN5, GLDC, GPR37L1, GPR87, GREB1, GRIK3, GSE1, HIPK2, HLA-DRB1, HLA-DRB3, HLA-DRB4, HLA-DRB5, HPDL, HSD11B2, HSPB8, IGFBP4, IL17RB,
IL20, INHBB, INPP5F, INSYN1, IRAK2, ISYNA1, ITGA2, JAK2, KAZN, KBTBD7, KCNC1, KCNF1, KCNK5, KCNK6, KLF10, KLF4, KSR1, LOXL4, LRFN1, LRG1, MARS2, MBOAT1, MGAT3, MICAL2, MSI2,
MTHFD1L, MUC16, MYBBP1A, MYBL1, NALF2, NCCRP1, NEFH, NHERF1, NMRK1, NOL6, NPY1R, NR1D1, NR5A2, NT5DC3, NXNL2, OSTF1, P2RX2, P2RY2, PADI2, PADI3, PAK1IP1, PCDHA11, PGR, PHLDA1, PIM1,
PKDCC, PLAAT3, PLEKHH1, PLIN5, POU3F1, PPARGC1B, PPP1R3B, PRKAA2, PRSS23, PSD2, PSTPIP2, PTGES, PTPRE, RAPGEFL1, RASGRP1, RBM24, RBP3, RET, RHOD, RNF223, RRP15, RRP9, RRS1, SAMD12, SAMD15,
SCNN1B, SCNN1G, SEMA3B, SEMA3G, SGK1, SGK3, SHC4, SIAH2, SIGLEC15, SLC22A5, SLC25A25, SLC26A1, SLC2A1, SLC30A1, SLC5A5, SLC7A5, SMCO3, SMG1, SNX24, SPACA4, SPNS2, SPRY4, ST8SIA6, STC2, SULT2B1,
SYNDIG1, SYT12, TENM4, TFF1, TH, TIAM1, TINCR, TMEM164, TMEM26, TMEM64, TNFAIP3, TPD52L1, TRIM9, TUBA3C, TUBA3D, UNC119, UTP20, VASN, VWF, WHRN, WWC1, XBP1, ZDHHC22, ZIC5, ZNF462,
ZNF703
